Compound: D-AP7
Species: Homo sapiens
Database: Probes & Drugs

Targets (14):
- CHRM1 (cholinergic receptor muscarinic 1): biochemical pActivity 7.75
- CYP1A2 (cytochrome P450 family 1 subfamily A member 2): biochemical pActivity 4.4
- FTO (FTO alpha-ketoglutarate dependent dioxygenase): biochemical pActivity 6.07
- GRIN1 (glutamate ionotropic receptor NMDA type subunit 1): biochemical pActivity 5.65
- GRIN2A (glutamate ionotropic receptor NMDA type subunit 2A): biochemical pActivity 5.65
- GRIN2B (glutamate ionotropic receptor NMDA type subunit 2B): biochemical pActivity 5.65
- GRIN2C (glutamate ionotropic receptor NMDA type subunit 2C): biochemical pActivity 5.65
- GRIN2D (glutamate ionotropic receptor NMDA type subunit 2D): biochemical pActivity 5.65
- GRIN3A (glutamate ionotropic receptor NMDA type subunit 3A): biochemical pActivity 5.65
- GRIN3B (glutamate ionotropic receptor NMDA type subunit 3B): biochemical pActivity 5.65
- NFO: biochemical pActivity 4.9
- PMP22 (peripheral myelin protein 22): biochemical pActivity 4.07
- SMN1 (survival of motor neuron 1, telomeric): biochemical pActivity 6.95
- TSHR (thyroid stimulating hormone receptor): biochemical pActivity 5.7
